Organism: Homo sapiens
Source: ChEA3 tissue library, circulatory
Content: genes co-expressed with the factor in samples of this tissue

Co-expressed genes (300):
NTNG2 WSB2 CPS1 LRP12 NIPAL1 CDH6 CDH2 ASB1 CHST3 SH3RF1 HLCS EDA2R ADAMTS12 SEMA3C ERLIN2 ARSK TPBG RP11-29H23.5 LGALS3BP TRIM61 CCDC89 STRADB RAB23 ARHGAP1 BRSK1
ZKSCAN7 PCDHGB4 MICAL2 PELO EPDR1 TEAD3 COL1A2 HCG4 RGS4 LARP6 EIF5A2 ADO ACOX2 UGDH PAPPA SCFD2 NUDT11 ADAMTS2 MID1IP1 KDELR3 AC007389.1 NEK7 JKAMP MRAS CREB3L1
SATB2 ALDH1L2 STBD1 NT5C1B CMTM4 ARF4 DRP2 SEC22B GJA1 STC2 LOXL1 GPR176 FBN1 EPG5 MFAP5 MXRA8 EXT2 CNKSR2 UST ACBD3 HEPH CACNG7 CLDN12 ZNF239 SLC15A4
NPTN ZNF560 ZNF175 RHOBTB3 ITGBL1 DCBLD2 TRAK2 CDC42EP3 PCDHGB5 SLC16A9 CHPF WDR88 L3HYPDH RP11-27I1.4 SGPP1 MACIR ARHGEF40 PIP4P2 C11orf24 CMKLR2 TBX3 ARSB GLIPR1 GLI2 CALU
CBR1 MACROH2A2 TAF13 NDFIP2 SIPA1L1 LMO7 MEIS3P1 OSTM1 EXT1 PRR16 DLG5 MAGEE1 CAP2 HDHD2 RAB7B PLPP7 ATP13A3 MAP1A FOXD1 TUSC3 LRRC8E TGFBI LOX ASPHD1 TMED2
ASPH ZFHX4 ANXA5 CLMP TMEM9B FKBP10 RRAS2 VLDLR B4GALT1 ZNF229 EHD3 SLC35D1 PKD2 DERL1 ALDH3B1 ADAM21 UAP1 NAP1L3 HEATR5A PTGIS DSEL MPZL1 SLC25A20 FAM168A EDIL3
LOXL3 RAB3B TTC8 STAM2 SNX24 FAS GARS1 HDDC2 MRPL3 TTPAL IGFBP6 SPATA9 STAC DIPK1A EMILIN1 UNC13A CDK14 IFNWP19 TM6SF2 LURAP1L GALNT5 THBS2 HK1 OR7E12P MBOAT2
LIMA1 OAT MEIS3 MSC RP11-673E1.3 PDGFC FKBP9 AC098614.2 ITM2C GFPT2 MAP3K7 RWDD4 ADCY7 IRS1 SLC1A1 TCP11L1 KCNQ5 SLC2A10 VASN SIAH2 LAMC1 CCDC136 TMEM198 B4GALT4 RECK
PAPSS2 ROBO1 CDH10 DNAJC22 CDK8 FAM180A FGF2 FAM174A BACE1 CYB5R2 JRKL ORMDL3 AP4E1 MB21D2 SHC3 HFE OSMR RAB10 MXRA7 DDAH1 ADAM9 ENTPD5 ENDOD1 FERMT1 TBPL1
CACNG8 CD200 VAX2 NOTCH2 IGF2R ELMOD2 CLEC11A FOXL1 PEX19 RP11-611L7.2 TMEM200A EARS2 SLC9A7 MFAP3L ANKRD13A SEZ6L2 C3orf18 GYPE MINDY3 COPZ2 SERPINI1 SOWAHC DOCK5 POLR3D FKBP14
C19orf12 SH2D4A LINC02693 PGM3 MCFD2 FGF5 NCEH1 RPSAP41 RAD23B FUT8 KDELR2 TPM2 SLC36A1 DHRS3 ATP6V1D AFP PGRMC1 RP11-48O20.5 RP11-301M17.1 YIPF5 DNAAF8 GATA6 SLC39A6 INHBA PRRX1
CTF1 RP11-453E17.3 TRPV2 SLC25A43 C6orf120 COL6A3 URI1 CORO2B COL6A2 MYADM DEPDC7 LLNLR-285B5.1 SLC14A1 NUDT12 PLXNA1 PDCD1LG2 DOK5 ATP2C1 GUCY2F DOK4 NXPH4 COL1A1 GOSR2 RSU1 TMEM87B

Transcription factor: ZIK1 (zinc finger protein interacting with K protein 1)
